Disease: myelomeningocele
Species: Mus musculus
Database: Alliance of Genome Resources disease annotations
Description: A spina bifida characterized by protrusion of the spinal cord through an opening, covered by meningeal membranes.
Identifier: DOID:0060326
Synonyms: acquired meningomyelocele; acquired meningomyeloceles; Acquired Myelomeningocele; acquired myelomeningoceles; meningomyelocele; Meningomyeloceles
Parent terms: is a spina bifida; is a neural tube defect; is a spinal cord disease
Evidence codes: IEA electronic annotation

Associated genes (1):
- Slc2a1 (solute carrier family 2 (facilitated glucose transporter), member 1): implicated via orthology, IEA based on SLC2A1 (Hsa)
